Organism: Mus musculus
Source: CellMarker 2.0
Tissue: Undefined
Condition: normal

Marker genes (2):
- Adgre1 (adhesion G protein-coupled receptor E1): reported as F4/80; experiment (PMID 33031383)
- Itgam (integrin alpha M): experiment (PMID 33031383)

Cell type: Tissue-resident macrophage, Undefined
Cell Ontology: CL:0000864
Papers: Network analysis of transcriptomic diversity amongst resident tissue macrophages and dendritic cells in the mouse mononuclear phagocyte system. PLoS biology 2020 (PMID 33031383)
